Organism: Bos taurus
Source: Gene Ontology annotations
Aspect: biological process
Evidence codes: IEA electronic annotation

Genes annotated directly (1):
- AIRE (autoimmune regulator): involved in, IEA

Further genes annotated to more specific terms (6):
ACOD1 FOXJ1 ZBTB46 ICOS TNFAIP3 LYN

GO term: tolerance induction
A process that directly activates any of the steps required for tolerance, a physiologic state in which the immune system does not react destructively against the components of an organism that harbors it or against antigens that are introduced to it.
Identifier: GO:0002507
Parent terms: is a immune system process; part of immune system development
Child terms with annotated genes: tolerance induction dependent upon immune response (2); central tolerance induction (2); tolerance induction to self antigen (2); T cell tolerance induction (2); tolerance induction to lipopolysaccharide (2)
